Organism: Mus musculus
Source: Rat Genome Database disease ontology annotations
Further genes annotated only to more specific terms: 6282
Evidence codes: IMP mutant phenotype; ISO sequence orthology

Genes annotated directly (15):
- Mtr (5-methyltetrahydrofolate-homocysteine methyltransferase): ISO from CTD PMID:19159907
- Serpine1 (serine (or cysteine) peptidase inhibitor, clade E, member 1): treatment, ISO PMID:20539915
- Igf2bp1 (insulin-like growth factor 2 mRNA binding protein 1): ISO from CTD PMID:38866309
- Xk (X-linked Kx blood group antigen, Kell and VPS13A binding protein): ISO from CTD PMID:8004674
- Klf1 (Kruppel-like transcription factor 1 (erythroid)): ISO from CTD PMID:20676099
- Mthfr (methylenetetrahydrofolate reductase): ISO from CTD PMID:19159907
- Alad (aminolevulinate, delta-, dehydratase): ISO from CTD PMID:24631795
- Fas (Fas cell surface death receptor): ISO from CTD PMID:15877736
- Gstp1 (glutathione S-transferase, pi 1): susceptibility, ISO PMID:18540691
- Gar1 (GAR1 ribonucleoprotein): ISO from CTD PMID:22299032
- Nup98 (nucleoporin 98): ISO from CTD PMID:39788167
- Slc4a1 (solute carrier family 4 (anion exchanger), member 1): ISO from CTD PMID:8343110
- Bcl2l1 (BCL2-like 1): severity, ISO PMID:12111784
- Hoxd13 (homeobox D13): ISO from CTD PMID:39788167
- Brca2 (breast cancer 2, early onset): IMP PMID:16859999

Shown not to apply (1):
Ugt1a1

Disease: hematopoietic system disease
A disease of anatomical entity that has material basis in hematopoietic cells.
Identifier: DOID:74
Synonyms: Blood Disease; blood diseases; blood disorder; blood dyscrasia; disease of haematopoietic system; disease of hematopoietic system
Parent terms: is a disease of anatomical entity; is a Hemic and Lymphatic Diseases
Child terms with annotated genes: Kabuki syndrome (8); pancytopenia (42); blood coagulation disease (557); anemia (573); bone marrow disease (488); blood protein disease (318); polycythemia (32); BOCKENHEIMER SYNDROME (1); Familial Macrocytosis (1); Transfusion Reaction (1); Elevated Adenosine Triphosphate of Erythrocytes (1); polyagglutination (4); Hematologic Neoplasms (5814); acanthocytosis (5); leukocyte disease (557)
